Organism: Homo sapiens
Source: LncTarD

Positively regulated targets (4):
- CD274 (CD274 molecule): Hepatocellular carcinoma, ceRNA(miR-194-5p), cell proliferation(+);colony formation(+);tumorigenesis(+); PMID 33219943
- HIF1A (hypoxia inducible factor 1 subunit alpha): Glioblastoma, transcriptional regulation, cell proliferation(+);glucose metabolic process(+);tumorigenesis(+); PMID 32326742
- PDCD1LG2 (programmed cell death 1 ligand 2): Hepatocellular carcinoma, ceRNA(miR-194-5p), cell proliferation(+);colony formation(+);tumorigenesis(+); PMID 33219943
- ZEB1 (zinc finger E-box binding homeobox 1): Clear cell renal cell carcinoma, ceRNA(miR-484), prognosis(-);cell proliferation(+);cell migration(+);epithelial to mesenchymal transition(+); PMID 33469315

Negatively regulated targets (1):
- MIR155 (microRNA 155): Tuberculosis, sponge, apoptosis process(-);cell autophagy(+); PMID 30621915

Regulator (lncRNA or gene): PCED1B-AS1 (PCED1B antisense RNA 1)
